PD233372
Homo sapiens, Probes & Drugs

Targets (10):
- SMN1 (survival of motor neuron 1, telomeric): biochemical pActivity 8.49
- HTT (huntingtin): biochemical pActivity 4.8
- RORC (RAR related orphan receptor C): biochemical pActivity 4.45
- MAPT (microtubule associated protein tau): biochemical pActivity 4.4
- FFP: biochemical pActivity 4.75
- HPGD (15-hydroxyprostaglandin dehydrogenase): biochemical pActivity 4.4
- ALDH1A1 (aldehyde dehydrogenase 1 family member A1): biochemical pActivity 5.35
- GAA (alpha glucosidase): biochemical pActivity 4.55
- TGR: biochemical pActivity 4.85
- FTL (ferritin light chain): biochemical pActivity 4.3
